# Mycobacterium avium complex disease

Organism: Xenopus tropicalis
Source: Alliance of Genome Resources disease annotations
Evidence codes: IEA electronic annotation

A primary bacterial infectious disease that results in infection, has material basis in Mycobacterium avium complex (MAC), which is transmitted by inhalation or transmitted by ingestion of via the respiratory or gastrointestinal tract respectively. The bacteria cause disseminated infection in HIV infected people, while pulmonary disease in immunocompetent persons.

Associated genes (11):
- adipoq (adiponectin, C1Q and collagen domain containing): marker via orthology, IEA based on ADIPOQ (Hsa)
- cxcl2 (C-X-C motif chemokine ligand 2): marker via orthology, IEA based on CXCL8 (Hsa)
- cxcl8a (C-X-C motif chemokine ligand 8a gene 1): marker via orthology, IEA based on CXCL8 (Hsa)
- cxcl8a.2 (C-X-C motif chemokine ligand 8a gene 2): marker via orthology, IEA based on CXCL8 (Hsa)
- cxcl8b.2 (C-X-C motif chemokine ligand 8b gene 2): marker via orthology, IEA based on CXCL8 (Hsa)
- gc (group-specific component (vitamin D binding protein)): marker via orthology, IEA based on GC (Hsa)
- mhc1-uaa (major histocompatibility complex, class I, UA alpha chain): implicated via orthology, IEA based on HLA-B (Hsa)
- mhc1-uca (major histocompatibility complex, class 1, UC alpha chain): implicated via orthology, IEA based on HLA-B (Hsa)
- mhc2-dab (major histocompatibility complex, class II, DA beta): implicated via orthology, IEA based on HLA-DRB1 (Hsa)
- tnf (tumor necrosis factor): marker via orthology, IEA based on TNF (Hsa)
- vdr (vitamin D receptor): marker via orthology, IEA based on VDR (Hsa)

Identifier: DOID:2755
Synonyms: Infection due to Mycobacterium intracellulare; MAC disease; Mycobacterium avium complex; Mycobacterium avium infection; Mycobacterium Avium-Intracellulare Infection; Mycobacterium intracellulare Infection
Parent terms: is a primary bacterial infectious disease; is a Nontuberculous Mycobacterium Infections
